# abnormal hair medullary septa cells

Organism: Mus musculus
Source: Mouse Genome Informatics, Mammalian Phenotype annotations of single-gene genotypes

septa-forming cells of hair medulla are abnormal in size or arrangement

Genes whose perturbation gives this phenotype (4):
- Dsp (desmoplakin): Dsp<rul>/Dsp<rul> PMID:25659760
- ro (rough): ro/ro
- Sha (shaven): Sha/Sha
- Zdhhc21 (zinc finger, DHHC domain containing 21): Zdhhc21<dep>/Zdhhc21<dep> PMID:791749

Identifier: MP:0008767
Parent terms: is a abnormal hair medulla
